structural constituent of eye lens
Xenopus laevis, Gene Ontology annotations

The action of a molecule that contributes to the structural integrity of the lens of an eye.

Identifier: GO:0005212
Parent terms: is a structural molecule activity
Aspect: molecular function
Evidence codes: IEA electronic annotation

Genes annotated directly: enables, IEA (8):
lim2.L, bfsp1.L, cryaa.S, cryab.L, cryaa.L, hspb6.L, hspb2.L, asl.L
